Organism: Homo sapiens
Source: GTRD 20.06 (part 5 of 11)
Method: at least one ChIP-seq meta-cluster of the factor in the promoter, -1000 to +100 bp from the transcription start site

Bound genes, continued:
PNMA3 PHLDB2 AC013726.1 ENSG00000223749 AL513523.4 LMO3 LINC02259 SNORD1C AC105137.2 CCT6B ZNF585A ENSG00000228393 AP001267.2 AC020558.2 FLT3 PTTG1P2 STX18-AS1 ENSG00000235042 SYTL4 LINC01409 P3H1 DYNLL2 PLEKHN1 IAH1 RPL36AP14
KDM3B ADGRG7 ENSG00000234119 GALC SNORD42A CYRIA ENSG00000188365 COA1 PLBD1-AS1 ACRBP TRAM2-AS1 LOC107985532 SELENBP1 ENSG00000267756 AL118508.2 LOC105375924 MICU2 UQCC3 CSNK2A1 LINC01905 MBD3 PINX1 SOX12 TARID GNL1
NAE1 GPANK1 ATP1B3 BANP ADGRF5P1 RNA5SP442 CRNN MAMDC2-AS1 AC100791.1 DPP3P2 AIF1L TAF15 FOSL2-AS1 ENSG00000229647 APOM LINC02722 ADORA1 TEX41 PLXND1 MSL3 OCRL CLDN23 ENSG00000239517 PCDHA3 SDHAP3
RNU6-248P CLIC3 FCHO2 BICD2 ENSG00000223635 ENSG00000279428 GAR1-DT C12orf57 LINC00379 KIF11 PPP1R26 GATAD1 ZNF677 ENSG00000249057 KRT18P39 ZNF606-AS1 AL359195.1 ENSG00000255835 ENSG00000261144 PDE4D-AS1 UTY CYCSP2 SPATA3-AS1 AC120349.1 CTBP2
ZBTB7B ENSG00000239112 HOPX LINC02733 C2CD4B PCCA AC009365.4 OR7H1P CENPK RPS13P1 TUBD1 ENSG00000262099 SUCLG2 NRBF2 C4orf50 ART5 AC027807.2 GASK1B VAT1L RB1CC1 DBF4 ENSG00000271919 ZNF157 DCP2 PRCC
ENSG00000242156 ENSG00000223715 TMEM98 KLF11 RTEL1-TNFRSF6B NDUFAF7 ENSG00000279253 GLA C7 PCDHGC4 KDM8 EFCAB3 CYP3A7 ENSG00000281769 ENSG00000278842 EME2 ANKRD13B CLNS1A MT-TL1 CLEC5A ENSG00000220585 CMTM6 HGD C1QTNF9 NEIL3
RNA5SP504 ENSG00000227663 RASSF3 ENSG00000254509 MRPS26 KPTN ABCC10 SMARCC2 AFG1L TFPI AC005540.1 CACNA2D3-AS1 DENND4C AC016586.1 LAD1 TRDN AC092118.2 YTHDF3 ENSG00000226819 IGHV3-37 TM9SF3 RASSF7 ST3GAL2 UBR1 ENSG00000235926
ENSG00000279653 ALDH1L1-AS2 LINC00242 MYC LILRB4 NSUN6 ENSG00000259320 DLGAP4-AS1 RBBP8P1 TERB1 AC004160.1 AC113398.2 PDXP CRKL RMC1 PRICKLE4 LYRM7 RPL21P43 COG1 DUX4L18 BCL2L2 ENSG00000279446 PANDAR TCEA1 ASPRV1
SHOC1 ENSG00000241101 DAB2 RPL27P3 DYRK2 ENSG00000232743 ISLR2 MCM9 ENSG00000248986 ENSG00000257193 AL355310.3 TMEM176A MIR548AX ADAMTS6 AC009902.3 AL161668.1 ENSG00000231084 ENSG00000253885 AC009542.1 ENSG00000267512 TAS1R3 RWDD4 AC012181.2 SOWAHD CPA1
LINC01877 MOCS2 WHR1 S100A7A ENSG00000262566 S100B LOC101926908 ITSN1 PGBD1 AC012307.1 STIP1 ZNF532 FUT5 ALKBH6 ENSG00000267101 WDR7 AC018359.1 AP3D1 C4A EMD TEX22 INO80E MRGPRE UFSP2 ENSG00000264186
MFF-DT PLSCR4 LINC02458 CFAP210 MTERF3 RNU6-1208P EIF5B LRRC4C FAM111B MIR1538 ENSG00000279505 GAL AC131254.2 KCNQ2 AC108058.1 PRDM5 ENSG00000226515 GALNT7 MIATNB AC011495.3 HLA-DPB2 DUSP12 IL13RA1 YWHAEP7 LINC01531
C9orf152 ZNF341 AC092067.1 TCOF1 SKP1P5 LINC00924 CENPT HOMEZ AP005137.2 HECW1 AC117383.1 AP2A2 BICD1 ZNF20 ENSG00000233951 ENSG00000251003 RNF187 AC087897.2 FNIP2 AMANZI ENSG00000257951 MTATP6P20 ANKS1A ENSG00000226973 ENSG00000271977
SP7 AZU1 PARVG BORCS7 MET MPZL3 RNU1-22P PRSS16 AC243829.1 EIF3J-DT LOC124900372 LOC124904411 AC127024.5 AC084398.2 IFRD2 ENSG00000279409 FRG1HP PRKACB NDUFA3P4 BBIP1P1 PTTG1IP2 RNA5SP127 NOC4L ENSG00000226133 LINC01686
FLJ12825 DNAI1 MFNG SNORD27 GMIP ENSG00000251450 PIAS1 PUS7L VAMP4 ANKRD37 CWH43 ENSG00000228054 DMKN AC007663.3 FCGR3B ARL2BPP10 EIF5A2 RPPH1 SLN NAMPT-AS1 PNRC1-DT NOVA1 BBOF1 MOGAT1 MTCO3P12
APELA ENSG00000280104 ENSG00000227671 CREB5 ANKRD31 TREML1 MIR4438 MIR4715 RPS10P12 ENSG00000279187 TDRD7 KRTAP27-1 PRTG ENSG00000231468 GSN-AS1 AC145207.7 OLFM1 CBX4 MVP PKD1L1-AS1 MUC3A ENSG00000261606 RNF13 AL162231.2 ENSG00000223946
ENSG00000273812 SPG11 ENSG00000228195 ZMYND19 ENSG00000259285 LINC00941 NIF3L1 CACNB1 RNA5SP399 LOC100422263 MIR302F IFFO1 NDUFS5 ENSG00000249540 DPP3 NEMP2-DT LINC01310 HIC1 RNU6-363P ARHGEF26 TBKBP1 OR10D5P ENSG00000229612 AC097461.1 ENSG00000264538
AC103853.1 SMG1 LINC02535 ZNF384 SOX13 SEC61G-DT ENSG00000255121 LAX1 KCNH1 AC074032.1 ENSG00000260395 SEPTIN8 FNBP4 ERGIC3 PHLDA3 ENSG00000233860 AL096828.2 GPN1 SMAD4 TMEM138 EPC1 ENSG00000259788 DPF3 PSME3IP1 ATAT1
TIFAB KPNA2P1 AP003306.1 ZNF675 RN7SL754P PRAMEF18 AC093752.2 P2RX7 PRTN3 AC008869.1 TERC HIST2H2AA4 KIF5C LINC02709 C1RL ENSG00000259300 HMGB1P35 ENSG00000240535 AC009754.1 ENSG00000256826 LINC00703 COX16 ENSG00000259592 AL592424.1 RPS2P8
MAP1LC3B2 COG8 AC007179.1 PDZD9 TGM2 UBE2V2 HAGLR ENSG00000228770 HAPLN1 QPRT AC003682.1 ENSG00000255286 PFKP RNU6-1121P TDRD5 USP38 ENSG00000232135 LAMA5 USP40 ATF2 H2BC3 AL731566.3 FAM193B MS4A18 MIR342
DENND5B-AS1 WDR4 ANKRD22 LOC102724087 MIR6515 FOXP4 CDIPTOSP SUMO2 INHBE SGK2 RNA5SP296 ARFIP1 LINC00847 ENSG00000221711 APOL2 RNU7-147P AL023806.1 ENSG00000259288 ENSG00000256591 INCENP AC105393.2 MEIS3 RN7SL502P AL049597.2 ENSG00000234695
SPATA32 HEATR1 YIPF1 RAB31 LOC105378933 ZNF619 GSN GATD1-DT SETD6 CEP57 NLRP7 ENSG00000213987 SLX4IP CCNA1 AL157832.2 SLC38A4 ACOT13 ENSG00000279509 MEAF6 ENSG00000228917 FBXO33 LOC124900175 COA6-AS1 SLC16A13 PRDM10
RPL7AP54 DMAC2L SNORD114-26 PHF5A AC005225.1 AC010883.1 IRX3 BPGM AC117473.1 RNA5SP53 PTPN3 ENSG00000259774 AC009097.3 TTL AC135050.5 ZNF280B RPL32P25 TAF5L ENSG00000279711 EPM2A RFPL4AP1 RIC8B SLC25A44 RNU6-1238P BROX
ENSG00000227313 PALB2 MIR6865 AC106745.1 ENSG00000268266 GLTC1 B4GALT5 ADGRB3 AC015849.2 MIR1268B PPP1R7 PHOSPHO1 ENSG00000274269 RNU7-113P KNG1 CGN PAX6 KCNC4-DT RNF168 TMEM244 ENSG00000258184 ENSG00000231588 CDC26 AC114488.3 TBXA2R
TTC5 NAIP DMP1 AC119800.1 RHBDF2 AC019197.1 ENSG00000252011 FOXN3 PNKD TECPR2 IL31RA TLE5 ENSG00000267321 NEAT1 ABCC11 RFX2 OPLAH PLCB4 MTND4LP26 RNU7-4P ARID1A ENSG00000237099 ENSG00000270705 ITGAX ZNF416
RELT LOC100533727 ENSG00000272911 AC108673.2 NSMCE2 TMEM208 PNRC1 ICMT ENSG00000282501 EPHA5 PTGER3 ZCCHC4 MRPL19 FBXO48 ENSG00000261522 ENSG00000229334 LINC00642 AL391262.1 ENSG00000232917 AC092720.1 ERVK3-1 ENSG00000261431 KRTAP13-4 ENSG00000266905 FAM86C2P
TSPAN16 AL162258.2 STRADA LMLN FAM193A UBE2V1 ENSG00000261130 ST3GAL1 RUMY2 MAGI1-IT1 PCBD1 CCZ1P1 LOC124904114 PLXNB3 SIAH1 DEFB132 CPT1A IQCM ENSG00000270499 TMEM126A AC090692.1 GRPEL1 S1PR5 FBXO38 ZNF138
AL606970.1 NLRX1 AC100791.2 ENSG00000279719 TMEM229B ENSG00000225808 TPTE2-AS1 LOC124900516 H3-3B MMP27 AC027290.1 OR4X1 ENSG00000261800 LOC101927702 LOC105377205 TRAFD1 TAF5 MIR4531 LINC02244 ENSG00000234761 CCNF ENSG00000237139 ENSG00000271714 FTSJ3 WIPF3
STOM BPIFB4 LEF1-AS1 HDAC11 FLRT1 EDDM13 DMWD TMEM131 ENSG00000269961 MIR5696 BX322559.1 UGT2B15 ENSG00000251296 EVI2B AC013437.1 POLG-DT DDIT3 CWC22 AP2M1 AL445190.1 KRABD3 PROC ZMYND8 ENSG00000232848 QPCT
ENSG00000256594 AC019103.1 AP002358.1 ZNF213-AS1 NOP16 TMEM120B WBP2NL SLC26A6 LILRB1 HFM1 B4GALT4 ENSG00000258627 MRPL52 EPHA4 FABP9 MIR4312 ENGASE ENSG00000278862 ENSG00000241947 ZNF347 LOC105375268 ENSG00000235267 SIM2 NKTR LRMDA
APOOL TMEM42 H2BC12 AC243960.3 MYCL MRPL1 CYP8B1 GHDC ENSG00000254536 ENSG00000264772 VPS26B ENSG00000227014 CNN3 ENSG00000277876 RDX ENSG00000271269 SLC25A6 RBAK-RBAKDN LINC01267 ENSG00000257405 SYNE2 ENSG00000265168 NAGPA-AS1 ENSG00000233509 ENSG00000256159
USP20 REL CDCA7 CNTLN ENSG00000236420 CLCNKA TAPBP BEND2 AC091891.1 RPS15AP21 GMFB CEBPA BMP2KL PPP1R1AP1 PRELID2 PPIAP81 LINC01648 ENSG00000272980 AC016999.1 ENSG00000224426 TMEM150C OAZ1 RBM43 ENSG00000225869 ENSG00000237026
ENSG00000224936 LIN7C LOC101928796 AC113189.1 ENSG00000184220 CHD3 FJX1 TBX2 PCYOX1L BCAN-AS2 TOR3A ASAP3 DDX51 AC136624.1 SEC14L1 AC145207.2 SFMBT1 SNORA11B LINC02261 ENSG00000238138 KIF25 NAIF1 ENSG00000279035 CDK2 SNORD114-7
ZW10 MOCS2-DT MIR518A1 ENSG00000249421 CXADR CFAP298 TMEM183AP2 DNAH2 TNNT1 GPRC5B GPD1L C3 ACE2-DT TAF4 ENSG00000224231 PUSL1 MAP3K7 ABCB7 HPCAL1 ANKRD52 INSYN2B CDC20P1 AC011511.3 AC135050.4 CSPG5
GTSE1-DT BCL11A SNORD19C MIR3680-2 BTN2A3P IFNAR2-IL10RB DIS3L2P1 RNU6-476P ENSG00000270607 LOC107984574 ENSG00000253711 THPO LOC100420583 CCN5 ZNF34 AC011373.1 SREK1 RPL31 AC022364.1 FOXN4 LOC101928924 ENSG00000267084 DLGAP1-AS6 ENSG00000249776 LINC00102
MIR3939 ZC3H12C UVSSA ENSG00000251553 GSTZ1 NFASC AIG1 ENSG00000267760 SF3A1 PITRM1-AS1 KIAA0232 HSD52 NRXN1 ENSG00000254367 SNORD45C AC073626.1 C3orf70 PLEKHA2 RASL11A DDX1 FSD1 ITPA RN7SL341P KCNK6 ENSG00000268173
ZFHX4-AS1 AL022322.2 ENSG00000249240 CDK5P1 ENSG00000264589 AGFG1 RPSAP38 FABP6 ENSG00000280893 ENSG00000230682 PAFAH2 RNF144B ENSG00000213786 RBM25 OXSR1 UNC5B-AS1 SPTBN5 SLC5A6 AL096828.3 ENSG00000276386 CENPB ENSG00000260350 RNA5SP146 RN7SL526P AL031584.3
MINDY1 LINC02210-CRHR1 FEN1 LOC124905012 DNAAF2 RNU6-36P SENP1 KCNIP2 CBLN3 ENSG00000279176 DCC MOCS3 LINC00601 AL049795.2 HNRNPA1P70 ENSG00000258375 CIBAR2 MARK2P18 THOC1 HNRNPA0 AL008638.1 DESI2 MSLN SLC4A1AP ENSG00000272476
U47924.1 EPHA6 PANK2 POLR3A FAM89A NAPRT PLEKHO1 DRC1 SYNPO2 RNU6-377P ENSG00000272057 TUBB3 AC010654.1 ENSG00000233943 ZFP41 PRRG3 POLR1A KIAA1671 ENSG00000226030 STARD4-AS1 PDSS1 ALG6 RASEF ENSG00000229036 AL121748.1
ENSG00000240412 DBIL5P GRIK5 LINC02643 ENSG00000280414 FXYD6 CCL2 IGLV4-69 LINC01483 S100A3 TMEM256 RN7SKP175 ATF6B SIRT1 DERA ENSG00000280086 RRM2P2 SNORD83A RN7SKP259 TUB FZD1 F8 PSMD14 ENSG00000248511 ETS2
ENSG00000238259 FNTB RFPL3 MIR1470 RNU6-1154P ENSG00000260782 CDC25B SLC38A4-AS1 TEN1-CDK3 ENSG00000265758 AC008738.5 NCBP2L ENSG00000232118 PGAP6 DIS3L2 HDDC2 FAM66B TRNT1 RNU6-1214P ENSG00000260927 SNORD115-4 HADH ENSG00000254119 LOC101927253 AC025871.2
ENO2 HOXB1 GOLPH3L FANCA ZNF567 ENSG00000226804 ARHGAP44 ENSG00000248993 AL021707.5 SLC39A2 AC036222.1 TBCEL ENSG00000273106 OR4D7P AC093512.1 AC092941.2 SLC7A11 ENSG00000279699 DDX21 THAP4 IGSF21 RPS16 F11R AC007485.1 AC105275.2
ENSG00000278587 PARM1-AS1 ENSG00000257135 SUGCT UBE2Z ZNF79 MPZL1 TMEM145 LOC124900379 MIR4728 ZNF425 ENSG00000274562 C2orf69 KRT81 SPRYD4 ENSG00000267592 UPF1 SOX5 KIF12 CDK15 NREPP2 MIR4749 MIR3195 AC005920.2 AIDA
CCDC28B NELFCD EMC1-AS1 IGF1R AUH LINC02202 MBNL2 CAPN11 ENSG00000244283 LAMTOR5 Z97205.2 ANKRD11-AS2 C2CD4A EXOSC1 IQCC AC096558.2 LOC124902860 SEMA3G RPL9P18 RPL7AP60 TRAF3IP2 ENSG00000233367 SAXO6 INKA2-AS1 HDAC8
NIPSNAP3A BAALC HDAC10 RN7SL559P ELAVL2 RNU6-287P STK38 MTND4P35 HSPA5 MTND5P25 ENSG00000276892 AIFM2 AC087623.3 LOLI1 AC092337.1 SOX15 FXYD5 PTPRH ENSG00000279631 MYBBP1A ENSG00000274265 P4HA2 CACNA2D3 NOD1 RN7SL555P
AC098479.1 ENSG00000267767 ENSG00000213277 ENSG00000213061 CBLC TNFRSF21 SF3A3 ENSG00000236514 RC3H1-DT PSMD5 LOC124908058 KRT86 ALDH6A1 NCS1 RNU7-3P CSGALNACT1 FMN1 AL139099.2 RHEBL1 ADAP2 WWC2 LRRC52-AS1 HSF4 ENO1 B3GNT3
RPS4XP4 PHF8 AQP5 AIMP2 LYSET IFNWP19 BZW1 TAF7 RNA5SP138 POU2F3 AL355112.1 LOC124906144 SEL1L3 ENSG00000279956 AL354726.1 MAP3K20 snoZ196 ENSG00000231675 VAMP5 NMRK1 EID2 MDM4 POLE3 KLHL13 MIR4766
ZDHHC17 LINC02983 AC022511.1 RNU7-143P ENPP1 MIR548AR PURPL AL352984.1 AC008875.1 RN7SL510P ATP13A4 RN7SKP285 FAM78B ENSG00000256500 FBRS FAUP3 EPS15 ENSG00000268784 WDR97 OSCP1 GUSBP1 TACR1-AS1 ITGAV HNRNPA2B1 NUDT21
PRDM1 CLDN14-AS1 MIR3190 LINC02757 SLC8A1 AP003680.1 KLF6 SNRPGP8 OTUD6B-AS1 ENSG00000253666 ZNF969P ENSG00000258101 CKAP2LP1 SRSF9 UBAP1L BTBD10 ENSG00000228798 MANSC1 MIR3165 FHOD3 DALRD3 ELN GOT2P7 RNU6-23P HLA-C
SLCO2B1 AL353708.3 ENSG00000224927 ZNF496 TCF12 ENSG00000236394 AC104564.3 CDH7 ENSG00000250387 ENSG00000228146 FO393419.2 DOCK5 PAXIP1 RNU6-39P AP001372.1 RPL5P10 CNRIP1 AC079305.3 RN7SKP44 KCMF1 ITM2A LOC101928450 LINS1 ENSG00000273998 PIK3CB
LOC100130357 ABCA5 ENSG00000274322 ZNF575 ENSG00000240524 TDH TECTB ADAR GJD3 Z98884.2 RN7SL531P FBXO41 SNORA65 IKBKB-DT ZC3HAV1 AC025366.1 ENSG00000250299 RN7SKP106 ENSG00000225193 AC011465.1 AC005736.2 CDC37L1 POLQ RPS18P2 EVA1C
ENSG00000105988 H2AC8 LINC01611 AC079385.3 IMP3 PRKAG2-AS2 ADGRG5 DUX4L26 MIR548Q ENSG00000232022 ENSG00000232542 TSTD2 NINJ1 SMUG1-AS1 AC005837.4 NLGN2 MARK2P13 ENSG00000261029 SLC9A9 CCN3 FAM149B1 CNR2 SCLY MIR3180-5 RNU7-169P
RBBP4 RAB43 FAM237A AL589642.2 CEACAM4 AP000688.3 LOC105372703 ENSG00000253133 CTDNEP1 LPGAT1 AC109462.1 LRP11-AS1 DCBLD1 ENSG00000242507 VPS37D MIR3612 ENSG00000267022 AC016598.1 TMEM184A RNA5SP285 SLC26A9 ZNF765 CCDC68 AC114776.1 ICAM1
VEGFA GPHRA IQSEC1 ENSG00000259642 MISO1 COX5A RNA5SP249 GZMK SNORA80A WNK4 ZNF445 B3GNT9 MADD-AS1 ATP6V1H LINC01770 RN7SL449P PIGW RNU6-1183P ENSG00000214089 ENSG00000263620 TRPV2 MTCO1P21 AC011498.1 TSLIG1 TRAPPC14
RPL23AP79 NPEPPS HSPD1P12 LYPD1 ENSG00000228437 ENSG00000257800 EXOC5 CLIC5 MIR4472-2 ENSG00000205105 BBS12 ADPRH RNU6-854P ERGIC1 AC084876.1 ENSG00000239622 NTAN1P2 LOC107984643 WDR54 ENSG00000229468 ENSG00000260735 ENSG00000215105 INTU AC002401.3 ADCK2
ZSWIM6 ENSG00000261202 IGHV1-12 TMED1 ENSG00000256100 ENSG00000232739 MIR647 DSC2 VIP CYP1B1 ZNF800 HR ENSG00000267168 RNU6-942P ENSG00000231916 LOC124903667 AC111198.1 MSH2 IQSEC2 LOC105371240 AC010973.2 MRPS16 ENSG00000207922 TP53TG1 ENSG00000257875
ENSG00000259498 LOC124902923 ENSG00000176510 FGF21 SMIM14-DT RPL31P20 MRPL47 MTND3P10 MINDY2-DT ENSG00000260057 ENSG00000269590 OCLN BRD4 AL359091.5 PDK3 SMAD7 CASQ1 ENSG00000267609 C1orf56 HOXC6 HUS1 MTND4P12 ENSG00000228683 ACAT2 MIR375
STPG3 H3P15 FEZF1 AC005291.2 ENSG00000238021 OR10J1 LINC02763 POPDC3 ORMDL3 TMEM245 LINC01433 LINC02499 ENSG00000267278 ENSG00000203498 SLC46A3 ENSG00000234983 GK ENSG00000277715 SFXN4P1 CARMIL2 PEX39 OSGIN1 TCP11L2 GRM6 AP001619.1
GSR AMZ1 LINC01485 CUBNP3 NDUFAF3 MIR4748 ENSG00000239985 AL392046.1 ENSG00000237945 C1RL-AS1 TEP1 TRPM2 GVINP2 NIPA2P1 MACROH2A1 MIR3137 NEURL1-AS1 AC096772.1 PCGF3 HIRIP3 DHX40 MMS19 AL844908.2 AC005740.4 NPM1P30
ENSG00000250684 KCTD16 ABCA11P KRT222 AC104463.1 AP003064.1 RTL6 HPGD LY96 RELCH PRPS1 ATOX1 AL512598.1 ENSG00000258636 BICC1 OR52K3P ARHGAP18 ENSG00000225365 ENSG00000234647 NQO1 TGFBR3 CDK19 ENSG00000259372 EIF2AK3-AS1 MIR6827
KLHL10 PSMD1 AP000936.1 AL161640.1 ENSG00000231434 ENSG00000248128 ENSG00000252192 VCL DORIP1 PHF20L1 NT5C AL450322.1 SCN11A CLDN5 GPR87 LINGO1-AS3 TNFSF10 ENSG00000279601 FRMD8P1 ENSG00000228482 ENSG00000264300 AC116312.1 TRBV9 ENSG00000269533 HSPA9
MIR3972 INHBA-AS1 REEP2 TTC12 ENSG00000279198 RN7SKP242 CSTF3-DT POLN ENSG00000257956 ENSG00000250432 ELOA-AS1 ENSG00000259109 BCAT2 IGHMBP2 USP46-DT MAPK9-DT DDX60 ALOX12B MAPDA ENSG00000196085 HLCS-AS1 TPM4 SCML1 SLEAR ENTPD1-AS1
TCAF1 ENSG00000171483 NEFHP1 COL6A2 MRPL55 ENSG00000278977 ENSG00000278962 LOC124903099 SNORD105 TMEM201 EIF2S3B ENSG00000249006 SNHG20 NXF1 RN7SL426P SOCS3 COPG1 STAT2 SPAG9 CDCA7P1 ENSG00000236168 ZBTB20-AS1 RPS15AP23 AP002770.1 ACOX3
CORO1B ZNF223 BLTP3B-DT TTC3-AS1 MAP7D1 NUDT18 AC027271.1 AC090587.2 SF3B4P1 AC007563.2 ENSG00000234261 MCTS1 TNFRSF11B CAND1 RN7SK MIR4450 USB1 ENSG00000257539 AL080276.2 KRT18P28 LOC100130731 ENSG00000226537 PLK2 ADH4 GAA
LINC00667 GTF2F1 RELB LOC124906551 ENSG00000280302 NPW LOC122526780 SNORD55 PPP3CA VTRNA2-2P STIM1 TRBV25-1 PEA15-AS1 AC015912.3 ENSG00000280182 LIMCH1 PTPRA WBP2 KCNIP2-AS1 RN7SL300P ASIC3 ZNF649-AS1 TRBV6-3 ATPAF2 CACNA1C-AS4
ELOVL3 ALDH16A1 AL392183.1 KLHL17 MSANTD3 ENSG00000257159 ENSG00000249287 GCNT3 AL691403.2 MTND5P22 RPS2P37 ENSG00000253290 USP18 AL139230.1 SSRP1 ENSG00000260186 AC008734.2 DEAF1 RHPN2 KRT18 NFATC4 ALDH4A1 MIR516B1 PAQR3 UTRN
AC015802.1 NFAT5 ERG28 AC055811.1 HNRNPAB PDE8A CNGA1 ENSG00000180172 RPL35P9 AL133330.1 VPS53 EHHADH-AS1 RIN1 MEX3B SEC61B UMAD1 AMD1P1 PHPT1 ENSG00000226330 PTPN11 CHIAP1 AC100830.2 PWAR6 ENSG00000253257 MAX
ENSG00000233830 SPANXB1 SNORA61 RNU1-134P ENSG00000254755 RASGRF1 AC092849.2 LINC02950 MIR367 MFRP VTI1A CENPW ENSG00000177738 ENSG00000273851 ENSG00000251249 HOXA1 ST6GALNAC4P1 CCNYL6 ENSG00000235689 RNU6-1216P FUT4 ARPIN-AP3S2 AC008738.3 LAMA2 MIR6877
ENSG00000268643 AL357518.1 CCDC141 AC013565.3 ENSG00000256667 ZNF44 KRT224P TLE2 ENSG00000232896 BCYRN1 KRT13 RNU6-258P LHX3 ZNF697 EBF4 ENSG00000248503 C20orf203 ZP2 PRICKLE1 RINL AC079610.1 AC006581.2 EIF4E3 C6orf52 ENSG00000279341
HOXD4 TRIM11-AS1 KLK15 AC008738.6 CIAO2B ASB13 ENSG00000239911 AC005921.2 VN1R66P MIR373 LMNB1 AP001458.1 ENSG00000225505 LDLRAD2 SNX12 NDUFS6 QSER1 ENSG00000249135 UNC50 TPPP CD38 RNU6-63P TUBA4B ZSCAN30 RHPN1
AC099687.1 FAM178B ABR TAGAP NPM1 WDR45B TBR1 ENSG00000250271 MAML2 AL365436.2 PDE4D AC005355.1 LINC01730 NDE1 LINC02609 FRMD5 CTXND1 ENSG00000236248 TIGD6 D2HGDH SULT1C2 CCT6A MEX3A ENSG00000254854 ENSG00000269476
AP3S1 RN7SL150P TXN PNMT NIT1 GZF1 USP1 CRCP DPH6-DT SLCO1C1 ENSG00000249846 MYO7B LINC03065 SARS2 SEPHS1 UNC5C SUSD6 TERF1 TCF7 AIFM1 TRAM1 AC005725.1 ENSG00000270605 CCDC78 RASSF6
LINC02243 AC091180.4 EIF4G3 ENSG00000280057 ENSG00000243388 TBL2 CNPY2 DLG1-AS1 ENSG00000280332 INO80C LOC102723341 NFYB DDX10P2 AC007491.1 HOXA3 TMEM222 RERG-AS1 ENSG00000266202 ENSG00000255864 DIPK2A ENSG00000233537 LRRC74A HSD11B1-AS1 LPIN3 TALDO1
TCEAL3 UBTF CIBAR1-DT AL162734.1 CCL4L2 DHRS7B SNAPC2 MAP1S LINC01871 ENSG00000234813 ADGRL1-AS1 ENSG00000263627 YIF1A ENSG00000272298 DIMT1 AC009951.5 DDHD1 HNRNPUL1 CTH ENSG00000261151 CCDC171 NTMT2 RRAGAP1 DDX39A ASB6
CSF3R LINC01825 RXRA TMED9 ENSG00000240463 HSPB8 DDX19A-DT ENSG00000229590 PKDREJ IFI16 GPS2 KRABD2 MTND4LP22 UBE2F-SCLY MIR4762 ENSG00000239602 ARL14EPL AC091153.4 IGF2 AC008676.1 MRPL42P6 ENSG00000132832 PPP1R15A RNA5SP512 WDR77
ENSG00000216519 GNG3 DHX57 ACACA ENSG00000272931 CFI COQ7 WDTC1 MT4 RNU6-548P KRT36 R3HDM2 MIR4500HG ENSG00000279189 TRAJ54 AC007566.1 SIDT1 ADISSP AC007513.1 AC084125.3 AC008760.2 ENSG00000280255 ABTB1 ENSG00000228426 ENSG00000237126
TLR10 FAM157A REV3L LOC100421202 PLD4 MMRN1 AL356756.1 ENSG00000233511 CDYL-AS1 ENSG00000170919 KCNJ2-AS1 RIPOR3 RCC1 ENSG00000259374 AC006296.2 FARP1 ENSG00000217746 NPC1 ENSG00000250174 BDH1 RN7SL108P TXNDC9P1 AP1AR SEC23B NFE2L1
LOC389602 PLEKHA7 POP7 IER3 PSMD2 OR2L3 SDHAF4 AC239868.3 ENSG00000235189 MADD ENSG00000256125 GTF2F2 ENSG00000197099 RPL7P6 PCGF6 CA3 PFDN1P2 KLHDC9 PPP1R18 WARS1P1 FASTK ZFAND3-DT LOC105373496 COQ8A ENSG00000267432
FBN1 DEFB125 INCA1 BANF1 CYP4F8 ZEB1 LFNG UBE2I-AS1 TBC1D9B TPTE2P7 HJURP UTF1 ENSG00000279212 OSBPL5 MAGEA4 ENSG00000237163 AL158211.3 SLC38A10 RNA5S17 PURB CCT3 TMPO-AS1 RPL31P24 AC006482.1 ENSG00000224563
YEATS2 ENSG00000228624 HSD17B1 ANAPC4 FAM114A2 GLUD1 RNA5SP166 OR10N1P HECTD4 NBEA MIR4514 ENSG00000260815 RBM4 GPX7 LINC01126 TGFBRAP1 SNORA80D ENSG00000258759 TNFRSF14 FAM86C1P BZW2 LINC02391 PDXP-DT TMEM184C MIR335
LINC02791 DNASE1 AKR1A1 AC099329.1 SDHA AC108097.1 MIR548Z ENSG00000255508 AC009570.1 ENSG00000229862 GNPTAB Z82214.1 HOXB4 AC012317.1 PARP15 VTA1 RPL31P38 MNAT1 PDHA1 GRB2 L3MBTL1 AL355102.3 SLC66A2 MYO1C LINC01697
ENSG00000263450 WDR46 BSX MIR8054 ZBP1 PNPT1 IGLV3-9 AL138733.2 AC099541.1 AC119424.1 MIR5682 ERICH4 MIR1343 RNU6-523P AC125611.3 PPP1R12C NAV2-AS5 TMEM234 AC093677.2 ANKRD35 VCPIP1 LINC01969 RNASE12 AL121809.2 AC114980.1
MAPRE3 ENSG00000244627 ENSG00000203804 ENSG00000260498 PXMP4 TWSG1-DT AC079942.1 TPP2 PPIL4 IRS2 AC011990.1 STAG3L4 ENSG00000278998 AC016722.3 LMNTD1 SUMO2P19 AC092839.2 POLRMT ENSG00000233979 ENSG00000255122 CLSTN2 CABLES2 IVL NGRN MIR34AHG
ENSG00000256618 ENSG00000217624 LYVE1 TRAV5 VPS13A-AS1 LIN9 ENSG00000227434 ENSG00000225885 CLEC2D PTPRB IRS1 EFEMP1 AC018716.1 COL6A5 ENSG00000063587 AC105429.1 AC093627.7 CCDC93 AC138207.1 CIDEC XPC DCAF16 CUTALP PARD6B SLC7A6
RNA5SP456 SNORD45A MIR140 PRSS8 AC022113.1 ENSG00000142539 SIRT2 INHBC PELI3 ENSG00000235848 MB21D2 GPR6 JARID2 MPV17 ENSG00000248705 RNU6-656P ALKBH1 SEC61A1 RNF186 ENSG00000230201 ENSG00000220506 ENSG00000229017 USP7-AS1 ENSG00000250347 ENSG00000250662
MIR3944 LINC03011 AP4E1 MIR99B ENSG00000254779 RPL21P1 CLTB ENSG00000222736 TMEM91 SPTY2D1 LINC03129 ENSG00000235911 ATXN7L2 CYYR1-AS1 AC022695.3 ENSG00000213301 PCDH18 NIBAN1 MRPL10 TYW1B AC005920.3 ENSG00000179362 LOH12CR2 RPS10P5 XRCC2
FOLR3P1 TUBAP10 SAP30BP-AS1 FAM187B2P USP50 PARP1 ENSG00000272927 ATG10 ENSG00000236939 PSMB2 RN7SL517P RPL12P34 ENSG00000272410 ENSG00000220347 ENSG00000273137 SRD5A2P1 SLC25A4 FRAT1 YIPF6 ENSG00000251161 DYNLT2B AC008763.1 CIAO3 ENSG00000279591 ENSG00000229015
SEMA3F-AS1 TET2 ATP2A1 AL590560.2 AC109454.2 ENSG00000253242 HTR5A AL359091.4 SNORA31 SPATA33 SOD2 AL049748.1 RNA5SP256 TBL1XR1 AC118658.1 LINC03016 COQ8B KLC3 OVOL1-AS1 TYW5 RWDD3-DT GNAZ RNF6 SIPA1 ENSG00000278922
ENSG00000225370 FAM161B AL133410.1 CREB3L4 ABCC12 TRDD3 AL049552.1 EIF2AK4 ENSG00000279370 CXCL16 RNU7-196P PHC1 AC007950.2 ENSG00000263179 CLEC9A DNMT3A FAM234B TRGJP AC109322.1 AC044849.1 CHLSN RAB35-AS1 SEMA5A ENSG00000206417 RNU5F-8P
EEF1AKMT3 NOP53 SMTN ENSG00000278852 SLC30A4 ENTREP1 ENSG00000236318 AC090617.1 AC114489.1 RAB1A VGLL3 TSPAN8 AP000769.2 CEP76 WDR18 LOC124904809 CRACD ENSG00000259591 SPOPL ENSG00000270393 ENSG00000230119 ENSG00000257228 METTL23 ENSG00000283189 RPL27P7
ENSG00000271250 THTPA ASXL1 MIR1-1HG PACRG DHRS1 ENSG00000269495 HIF1AP1 KDM7A RAMACL TBX3 FAM222A ENSG00000204188 ZFP3 ARID5A RPL10 VPS52 SGSM3 ENSG00000253273 PTPN18 AC083801.2 UBXN4 CIMIP4 S100A10 IMP3P1
FAM227B DLC1 SPC25 CSPG4P13 ENSG00000230428 FBH1 ENSG00000279833 NODAL ENSG00000120341 HLA-DRA AL445223.1 YIPF4 LOC400347 DST TRIM80P ENSG00000238279 CFAP52 MROH7 RNF212 ENSG00000225742 ARSL LINC02412 CALD1 RTBDN MUC12-AS1
TRGJP1 RN7SL670P ZNF615 PSMF1 ENSG00000256790 ENSG00000223575 RPS6P19 NOTUM MND1 ZNF763 DPM3 RPL6P26 BIVM ENSG00000224066 ZFYVE9 TRIP12 LOC389199 MSRB3 ATP2B1 PIAS4 AKR1C8 CCDC142 SMC5 ENSG00000244619 CAMK1G
CASC2 ENSG00000229281 ENSG00000234338 ENSG00000263013 LINC02716 ENSG00000179997 HYAL3 GPR78 C12orf60 EDF1 AC018558.3 TRBV20OR9-2 ZNF724 GPR108 POGZ NRN1L CCDC144CP ETV2 CBR3 SDHC MAD2L1 TMF1 RPL21P52 ENSG00000274817 RNU6-862P
AC005841.1 ENSG00000249623 HJV DIAPH2 ENSG00000253455 LOC101928389 AC079384.1 ATOH8 ENSG00000261317 CACNG1 TDP1 PACRG-AS1 ZSCAN10 SNTG1 AL360268.1 UBR2 ITGB3 TAFA4 PHGDH SKIC2 ITK MYEF2 FATE1 TAS2R12P PSMB7
SLC6A4 IFT20 RPL13AP27 ADH1B ENSG00000250771 RNU6-1321P ENSG00000256189 HSPD1P5 KCNIP3 ENSG00000242242 RAB35 RNU5A-1 SLC7A10 WDPCP PRKAG2 PRRG1 RNU6-85P DKK3 LOC124900518 AC009269.4 ENSG00000279489 LOC105372441 HACE1 KIRREL1 ENSG00000273356
SFTA1P ENSG00000237854 PROCA1 TGOLN2 ENSG00000283535 PLEK MIR4735 ENSG00000271063 APOL6 ENSG00000254735 DTNA AC084036.1 ARHGEF39 PA2G4 ZNF337 AL157938.2 PLD1 GPR176 DIS3 OTUD4 ENSG00000251062 CRTAM SLC35F3 HMX2 EIF1
BHMT PTAR1 LOC284798 CALML6 SHF ZNF227 RN7SKP192 SERHL FABP7 PRELID3BP4 LOC124900316 FUT6 AC092757.2 NDUFB4P1 DCLRE1A HMGA1 MIR3663HG VPS13B-DT GOLGB1 RFX5 HIRA GPR149 STN1 IGKV2D-30 RNU1-8P
MIIP MLF2 FARS2-AS1 CPSF4 LINC01902 LOC101927727 ENSG00000236068 GNB1L SSUH2 RN7SL774P ENSG00000282912 ARRB2 TRPC7 PAM UBE2V1P4 SMLR1 AC090518.1 ENSG00000224014 GRN LINC02454 MEIOB ENSG00000279066 ENSG00000224666 SLC35D1 GPR183
TNS2 C11orf68 RNA5SP155 PARP9 LRTM1 NKAPL MIR193B SIKE1 ENSG00000233133 ENSG00000260537 FOXA1 MIR1180 VCP ENSG00000238755 AL731571.1 DRD3 GSK3A ENSG00000250962 ENSG00000233934 FYN ENSG00000237027 ARRDC2 METTL6 ENSG00000229751 ENSG00000237273
MOS AL445647.1 ENSG00000199640 SCPEP1 CTDP1-DT FBXO2 TMEM89 MIR3158-2 HBS1L AC018638.7 ENSG00000249129 LINC01736 SAG RNU6-1270P RMP24P1 TAF8 ENSG00000253227 LSM1P2 CTDSPL2 AL157400.3 MIR638 MISP LINC02018 RPS8P8 PTPRT
RPL17P37 ZNF638 ENSG00000269009 ZNF143-AS1 ZNF528 REXO5 RBM7 NCAM2 YWHAE NEDD1 ARMCX5-GPRASP2 RPS15AP4 MTMR11 LMO1 NAPG AC027277.2 SLC46A1 MIR25 CHD7 ZFP36L1 HAS2 RNF138 AC011491.2 ENSG00000237360 GPRC5D-AS1
LOC100652758 RNU6-260P ENSG00000257060 USP32 HOXB5 SUN2 AC087855.1 SNORA79B AC013652.2 ARHGAP15 GADD45A SEMA3E ANKEF1 LOC124907880 AL592295.4 FLRT2 TMEM216 L2HGDH ENSG00000259641 AK9 MED4 AC244100.4 IDH3G AC092168.1 UNC93B1
RN7SL217P RAD54L2 KIFBP OGDHL SNORA26 RARA SKAP2 PLA2G6 ALG1L9P SNORD116-26 AC010531.5 AC111194.1 MINDY2 LAYN ABITRAM LMBR1L LINC01018 MTG1 AC020611.2 SCARNA13 AL583839.1 ENSG00000265401 GATA1 FPGS TMEM25
PLEKHM2 RND2 AC130456.4 BICD1-AS1 IMPA1 DYNC1LI1 ENSG00000274396 TRIM59 LOC124900448 ENSG00000258623 AP3B1 ANLN AC015967.1 RN7SL68P ENSG00000280232 ENSG00000268729 RPS19BP1 GRIA3 RPL32P30 ENSG00000260213 ENSG00000274051 AC006237.1 BOLA3 AL359711.2 FAM169A
ENSG00000261102 AL513412.1 MAGED1 PSIP1 STPG2 SLC26A11 GJC1 MCTP1 RNU6-1231P RNASE11 ENSG00000259136 ENSG00000213839 ENSG00000270352 TMA16 ENSG00000228667 ENSG00000259235 NR2F6 RNF114 FBXL20 AL049775.3 GPSM1 UBQLN1 AC092832.2 TIMP3 FASTKD3
AC020659.2 AC004477.3 ENSG00000226239 LGALS3BP KCNQ4 RNA5SP94 MCAM PDZRN3-AS1 AP005329.2 UCN2 SNHG3 LINC01635 PGAM1P3 AC008080.3 AP001007.3 DHDDS ENSG00000267446 VTI1B RN7SL346P ENSG00000224968 SLC25A33 ZNF843 USPL1 HUWE1 AC006116.6
REC8 HOMER3 ACVRL1 ZNF491 ENSG00000262539 DUSP3 TSLP RNU6-9 SIL1 HTR3D MON2 KLHL25P1 RHOT2 DPEP1 ENSG00000276233 LOC105371129 SLC1A1 ENSG00000254786 ATF7-AS1 RASAL1 SVIL-AS1 TRIM32 ENSG00000273189 URB2 ETDC
TRBV5-5 GRM7 DGKD TRAPPC1 TUBBP6 AC110491.1 IFT46 PILRB PITHD1 SNORA28 PRAM1 ENSG00000237617 SCTR-AS1 APOO PLK3 MEGF8 AC099811.1 ZNF566-AS1 AC105271.1 ENSG00000231086 KRT18P12 ZNF8 DCLRE1C ENSG00000236869 PABPC4L
LINC02248 HRG IL1RN LIPT2-AS1 MIR5588 ENSG00000262495 NTN5 PANK3 OGFOD3 SNORD13D WSPAR CASQ2 CCDC85C SPTA1 MCM8 MHENCR ENSG00000259132 TRGV9 MIR6816 H2AC12 AATF IMPDH2 TSR3 MIR549A TTC23-AS1
RPL35AP17 FARS2 ENSG00000235290 AC130343.2 ENSG00000234283 TXNRD1 LINC02126 FAM151B-DT GPR137C ENSG00000227813 FSIP2 CCDC7 EPB41 SERGEF LILRB5 RARG ENSG00000237494 RNPEP EVPLL MAT1A MCF2L2 LEFTY2 LINC02371 LINC00921 MTBP

Factor: PPARG (peroxisome proliferator activated receptor gamma)
